Organism: Homo sapiens
Source: Probes & Drugs

Targets (4):
- FABP1 (fatty acid binding protein 1): biochemical pActivity 5.48
- FABP3 (fatty acid binding protein 3): biochemical pActivity 5.3
- FABP4 (fatty acid binding protein 4): biochemical pActivity 6.63; cellular pActivity 6.18
- FABP5 (fatty acid binding protein 5): biochemical pActivity 6.46

Compound: BMS309403
